Organism: Homo sapiens
Source: Probes & Drugs

Targets (11):
- TGR: biochemical pActivity 6.95
- FBXO3 (F-box protein 3): biochemical pActivity 6.1
- AMPC: biochemical pActivity 4.3
- MAPT (microtubule associated protein tau): biochemical pActivity 5.1
- LMNA (lamin A/C): biochemical pActivity 4.45
- HTT (huntingtin): biochemical pActivity 4.45
- DNAB: biochemical pActivity 4.7
- FFP: biochemical pActivity 5.2
- RORC (RAR related orphan receptor C): biochemical pActivity 5.03
- MCL1 (MCL1 apoptosis regulator, BCL2 family member): biochemical pActivity 5.21
- RAD51 (RAD51 recombinase): biochemical pActivity 4.91

Compound: PD231632
